# aspartic-type endopeptidase activity

Organism: Candidozyma auris
Source: Gene Ontology annotations
Aspect: molecular function
Evidence codes: IEA electronic annotation; IMP mutant phenotype

Catalysis of the hydrolysis of internal, alpha-peptide bonds in a polypeptide chain by a mechanism in which a water molecule bound by the side chains of aspartic residues at the active center acts as a nucleophile.

Genes annotated directly (1):
- SAP3: enables, IMP PMID:37780854; IEA

Genes annotated directly: enables, IEA (27):
CJI97_004564 SAP1 CJI97_002143 SAP2 CJI97_003644 SAP5 B9J08_003571 CJI97_005504 CJI97_001086 CJI97_005371 CJI97_001775 B9J08_002149 CJI97_004110 CJI97_002630 CJI97_001956 B9J08_004888 SAP4 B9J08_003911 CJI97_001632 CJI97_005418 CJI97_004109 CJI97_001763 CJI97_004823 B9J08_003912 B9J08_005287
B9J08_005335 CJI97_000398

Identifier: GO:0004190
Synonyms: aspartic endopeptidase activity
Parent terms: is a endopeptidase activity; is a aspartic-type peptidase activity
